Adult Anaplastic Oligodendroglioma
Homo sapiens, DisGeNET, all sources

UMLS: C0280790
Class: Neoplastic Process

Score 0.1 to 0.3 (1):
- IDH1 (isocitrate dehydrogenase (NADP(+)) 1)

Score below 0.1, mostly text-mined (28):
- IDH2 (isocitrate dehydrogenase (NADP(+)) 2)
- CDKN2A (cyclin dependent kinase inhibitor 2A)
- EGFR (epidermal growth factor receptor)
- TP53 (tumor protein p53)
- MSH6 (mutS homolog 6)
- BCL2 (BCL2 apoptosis regulator)
- CASP3 (caspase 3)
- COX8A (cytochrome c oxidase subunit 8A)
- GFAP (glial fibrillary acidic protein)
- IGFBP2 (insulin like growth factor binding protein 2)
- KIT (KIT proto-oncogene, receptor tyrosine kinase)
- STMN1 (stathmin 1)
- MCM6 (minichromosome maintenance complex component 6)
- MDM4 (MDM4 regulator of p53)
- MGMT (O-6-methylguanine-DNA methyltransferase)
- MSH2 (mutS homolog 2)
- NOS1 (nitric oxide synthase 1)
- NOS2 (nitric oxide synthase 2)
- PDGFB (platelet derived growth factor subunit B)
- PDGFRA (platelet derived growth factor receptor alpha)
- POLA1 (DNA polymerase alpha 1, catalytic subunit)
- PTEN (phosphatase and tensin homolog)
- SST (somatostatin)
- TCF12 (transcription factor 12)
- CCNO (cyclin O)
- APTX (aprataxin)
- CHPT1 (choline phosphotransferase 1)
- DHDDS (dehydrodolichyl diphosphate synthase subunit)
